microRNA set: TP53
Species: Homo sapiens
Database: miEAA, miRTarBase mature

microRNAs (128):
hsa-miR-324-5p, hsa-miR-1285-3p, hsa-miR-1225-3p, hsa-miR-4510, hsa-miR-5702, hsa-miR-5693, hsa-miR-1296-3p, hsa-miR-6835-5p, hsa-miR-4651, hsa-miR-4644, hsa-miR-4434, hsa-miR-1247-3p, hsa-miR-30c-5p, hsa-miR-15a-5p, hsa-miR-2110, hsa-miR-6825-5p, hsa-miR-6731-5p, hsa-miR-8071, hsa-miR-6756-5p, hsa-miR-214-3p, hsa-miR-4682, hsa-miR-106a-5p, hsa-miR-4725-3p, hsa-miR-200a-3p, hsa-miR-3165,
hsa-miR-6751-5p, hsa-miR-5703, hsa-miR-7110-5p, hsa-miR-6778-5p, hsa-miR-663a, hsa-miR-300, hsa-miR-4306, hsa-miR-20a-5p, hsa-miR-27a-3p, hsa-miR-28-3p, hsa-miR-214-5p, hsa-miR-375-3p, hsa-miR-185-5p, hsa-miR-30b-5p, hsa-miR-4795-5p, hsa-miR-4650-5p, hsa-miR-513b-3p, hsa-miR-19a-3p, hsa-miR-6785-5p, hsa-miR-504-5p, hsa-miR-28-5p, hsa-miR-1233-5p, hsa-miR-92a-1-5p, hsa-miR-5197-5p, hsa-miR-937-5p,
hsa-miR-6803-5p, hsa-miR-4728-5p, hsa-miR-7150, hsa-miR-150-3p, hsa-miR-6880-5p, hsa-miR-10b-5p, hsa-miR-518c-3p, hsa-miR-222-3p, hsa-miR-608, hsa-miR-5587-3p, hsa-miR-6882-5p, hsa-miR-638, hsa-miR-125a-5p, hsa-miR-125b-5p, hsa-miR-149-3p, hsa-miR-155-3p, hsa-miR-1207-5p, hsa-miR-6130, hsa-miR-26a-1-3p, hsa-miR-6129, hsa-miR-660-3p, hsa-miR-330-3p, hsa-miR-1909-3p, hsa-miR-4276, hsa-miR-6797-5p,
hsa-miR-24-3p, hsa-miR-19b-3p, hsa-miR-125b-1-3p, hsa-miR-5196-3p, hsa-miR-25-3p, hsa-miR-30d-5p, hsa-miR-4516, hsa-miR-622, hsa-miR-18a-5p, hsa-miR-1228-3p, hsa-miR-605-5p, hsa-miR-92a-2-5p, hsa-miR-6722-3p, hsa-miR-3529-3p, hsa-miR-6752-5p, hsa-miR-1264, hsa-miR-17-5p, hsa-miR-6133, hsa-miR-194-3p, hsa-miR-5003-5p, hsa-miR-4763-3p, hsa-miR-485-5p, hsa-miR-106b-5p, hsa-miR-612, hsa-miR-6842-5p,
hsa-miR-505-5p, hsa-miR-6883-5p, hsa-miR-16-5p, hsa-miR-150-5p, hsa-miR-221-3p, hsa-miR-3065-5p, hsa-miR-6766-5p, hsa-miR-6127, hsa-miR-1972, hsa-miR-4286, hsa-miR-151a-5p, hsa-miR-491-5p, hsa-miR-454-3p, hsa-miR-4736, hsa-miR-1249-5p, hsa-miR-5193, hsa-miR-6760-5p, hsa-miR-377-3p, hsa-miR-30e-5p, hsa-miR-4697-3p, hsa-miR-6780b-5p, hsa-miR-4531, hsa-miR-34a-5p, hsa-miR-223-3p, hsa-miR-6749-3p,
hsa-miR-8085, hsa-miR-30a-5p, hsa-miR-4271
